Compound: FLUOXETINE HYDROCHLORIDE
Species: Homo sapiens
Database: DSigDB
Evidence: text mining of abstracts

Genes named with it (113):
- TST (thiosulfate sulfurtransferase): PMID 21436479, 22155812, 19775499, 23816813, 24631486
- HLP (hyperkeratosis lenticularis perstans): PMID 23785064, 19790032, 20825389, 24569517, 20946203, 22982774
- TACR2 (tachykinin receptor 2): PMID 22951944, 19896213, 19896213, 20813242, 21220416, 21834684
- TAF8 (TATA-box binding protein associated factor 8): PMID 22660438, 22010960, 21865469, 21109243, 20083121
- GPX1 (glutathione peroxidase 1): PMID 24061129, 21246855, 20144659, 20036263, 20803706, 22154133
- CYSLTR2 (cysteinyl leukotriene receptor 2): PMID 24307173, 21242460, 22882301, 21041313, 20699324
- PRDX2 (peroxiredoxin 2): PMID 23205821, 23825952, 25101755, 23160219, 23160219, 23075086
- ATP1B1 (ATPase Na+/K+ transporting subunit beta 1): PMID 20660743, 23763768, 21211816, 23630256, 24055699, 20001957
- H2AZ1 (H2A.Z variant histone 1): PMID 23034477, 20364108, 20364108, 21788347, 21788347
- CYTL1 (cytokine like 1): PMID 21801794, 21801788, 21801787, 21801796, 21820682, 21801784
- CSH1 (chorionic somatomammotropin hormone 1): PMID 21964251, 24663010, 22722433, 23562425, 23562425
- ATP8A2 (ATPase phospholipid transporting 8A2): PMID 21666597, 22947866, 24062450, 23763768, 20863305, 23017540
- ADRA1A (adrenoceptor alpha 1A): PMID 21810233, 20685215, 24710314, 22791347, 22041499, 22520437
- CDT1 (chromatin licensing and DNA replication factor 1): PMID 19961540, 22815859, 22464282, 22464282, 21191186, 23468867
- CNR1 (cannabinoid receptor 1): PMID 20689343, 21797651, 23641199, 20664582, 20214921
- CD52 (CD52 molecule): PMID 21098897, 24937739, 21846421, 22278095, 24232860, 22561958
- AURKB (aurora kinase B): PMID 22628097, 21998569, 23278847, 24240473, 24663010, 23059890
- EREG (epiregulin): PMID 23822769, 21723308, 23590834, 23590834, 24431005, 20864192
- EGF (epidermal growth factor): PMID 22260659, 23278847, 20450948, 20450946, 22963281
- RPL22 (ribosomal protein L22): PMID 23730832, 24730742, 24548328, 24491021, 24635708, 23647311
- DDR2 (discoidin domain receptor tyrosine kinase 2): PMID 23264030, 20415605, 21676185, 23321806, 23660045, 23362347
- IRF6 (interferon regulatory factor 6): PMID 23270703, 20448052, 21757585, 22823437, 20375997, 22198119
- CYREN (cell cycle regulator of NHEJ): PMID 21724370, 23382715, 24639493, 22267183, 22869724, 24857827
- P2RY2 (purinergic receptor P2Y2): PMID 21846421, 20508279, 24882701, 24259736, 20641101, 22885912
- FST (follistatin): PMID 21436479, 22155812, 22476012, 24821570, 21723308, 20802812
- ACHE (acetylcholinesterase (Yt blood group)): PMID 22960127, 22721880, 24321649, 23401542, 23202651, 20190429
- TNF (tumor necrosis factor): PMID 22517291, 20496732, 21575647, 20207993, 24938193, 25035139
- SMPD1 (sphingomyelin phosphodiesterase 1): PMID 23770692, 23860350, 19635928, 24233488, 24233488, 21807123
- POLD4 (DNA polymerase delta 4, accessory subunit): PMID 23316066, 23167932, 20436222, 22384041, 24441548
- MAPK3 (mitogen-activated protein kinase 3): PMID 24914308, 21368416, 24486208, 24431458, 22674052, 22782214
- GRIN2B (glutamate ionotropic receptor NMDA type subunit 2B): PMID 20417256, 21285873, 22197911, 23089362, 23260228
- SLC25A20 (solute carrier family 25 member 20): PMID 23620781, 20660654, 23839258, 22495592, 24695722, 21326811
- MCPH1 (microcephalin 1): PMID 22448962, 21619414, 23955040, 21418086, 23181278
- VEGFA (vascular endothelial growth factor A): PMID 22448962, 21540050, 23059890, 22580375, 21283755, 21554931
- PYCARD (PYD and CARD domain containing): PMID 19302001, 19915972, 20432724, 22513510, 20464512
- ADCY8 (adenylate cyclase 8): PMID 22088871, 22693534, 19995940, 20167287, 23536361
- INS (insulin): PMID 24098052, 23688545, 23461501, 21051598, 24062690, 20420844
- CYGB (cytoglobin): PMID 24244519, 20175668, 21492388, 23785064, 20171714, 23098818
- HTR1B (5-hydroxytryptamine receptor 1B): PMID 23377022, 20206658, 23964727, 20010449, 23994595
- CA3 (carbonic anhydrase 3): PMID 23620781, 20230727, 23281372, 21464973, 22334122, 22960774
- BCL2L1 (BCL2 like 1): PMID 23789349, 22278304, 21852994, 21740920, 24886861
- MRPL23 (mitochondrial ribosomal protein L23): PMID 23242415, 20548035, 22211740, 22281106, 20160205, 22483311
- RPS19 (ribosomal protein S19): PMID 21430652, 21945287, 20131240, 21783426, 21427642, 21920504
- APP (amyloid beta precursor protein): PMID 24636797, 20421691, 20445084, 23843529, 23821040
- CYP2B6 (cytochrome P450 family 2 subfamily B member 6): PMID 24688155, 21722088, 20825389, 21185724, 21915887
- HTR3A (5-hydroxytryptamine receptor 3A): PMID 21820738, 24278743, 24741192, 24741192, 24747753, 23493308
- NGF (nerve growth factor): PMID 21545827, 21820738, 19945476, 19945476, 23821040, 24128677
- MPO (myeloperoxidase): PMID 20972884, 21969792, 22832600, 21436313, 24564653
- CASP3 (caspase 3): PMID 23303069, 24581230, 23281372, 20673169, 20227680, 21619414
- TPH1 (tryptophan hydroxylase 1): PMID 19965920, 21068163, 21068163, 23964727, 22595993, 23260229
- AATF (apoptosis antagonizing transcription factor): PMID 22575097, 19924693, 21745678, 20971129, 22652317, 24025056
- CD4 (CD4 molecule): PMID 22653552, 23908654, 20448052, 24212096, 21641376, 23975537
- KCNK2 (potassium two pore domain channel subfamily K member 2): PMID 21871532, 21262820, 21262820, 21740918, 21069514, 23022515
- HTR2A (5-hydroxytryptamine receptor 2A): PMID 24278743, 24495390, 24200542, 24769309, 24201045, 22842073
- SLC52A2 (solute carrier family 52 member 2): PMID 20443629, 19797606, 22982774, 22982774, 21402137, 22466357
- CYP2C8 (cytochrome P450 family 2 subfamily C member 8): PMID 22436668, 24105868, 20184222, 20184222, 20175668, 24488112
- TRAPPC9 (trafficking protein particle complex subunit 9): PMID 23707726, 20689425, 22925856, 20728197, 21217769, 22483311
- BBS9 (Bardet-Biedl syndrome 9): PMID 22282085, 24861749, 24334191, 25023211, 22032156, 23801153
- OPTN (optineurin): PMID 23434583, 20686621, 23966832, 20810726, 24076182, 21680732
- GCH1 (GTP cyclohydrolase 1): PMID 23399049, 22879998, 22336501, 20626387, 20174647, 20858471
- S100A1 (S100 calcium binding protein A1): PMID 24024533, 21614209, 20847275, 22113448, 22833211, 22695008
- TAS2R62P (taste 2 receptor member 62, pseudogene): PMID 20421691, 20421691, 20445084, 23843529, 23843529, 23843529
- IL6 (interleukin 6): PMID 21829337, 22861836, 23145072, 20496732, 20496732, 20810726
- DLX3 (distal-less homeobox 3): PMID 23467366, 19840776, 19840776, 21740920, 23942622, 23639882
- PTK2B (protein tyrosine kinase 2 beta): PMID 22575330, 24024202, 21898401, 21898401, 20664824
- TP53 (tumor protein p53): PMID 22095286, 22815859, 21191186, 22628113, 19835948, 22549660
- THOC1 (THO complex subunit 1): PMID 20447650, 22728102, 23008744, 21473810, 24768903, 24138845
- PRG4 (proteoglycan 4): PMID 23094866, 21903114, 25002520, 25002520, 24564653
- HTR2C (5-hydroxytryptamine receptor 2C): PMID 24786153, 23615894, 24278743, 24200542, 21473810, 21228608
- IL10 (interleukin 10): PMID 22030244, 20548035, 22814024, 20375997, 23574323, 24905304
- EPHB2 (EPH receptor B2): PMID 22155096, 22563458, 21320410, 20399747, 23209658, 23536361
- GFAP (glial fibrillary acidic protein): PMID 23688545, 22490608, 24551236, 23632393, 20356437, 22113448
- ABCA1 (ATP binding cassette subfamily A member 1): PMID 22155096, 23316066, 21156002, 23353902, 25073092, 23209658
- IL2 (interleukin 2): PMID 21924314, 21804558, 21804558, 21712787, 21712787, 21265884
- SLC17A7 (solute carrier family 17 member 7): PMID 22707231, 22707231, 21945287, 21280048, 22221403, 23672601
- IL1B (interleukin 1 beta): PMID 20496732, 24561313, 20466437, 20466437, 21399480
- BCL2 (BCL2 apoptosis regulator): PMID 21286717, 24974462, 22019604, 22959317, 22549660, 22575330
- NPY (neuropeptide Y): PMID 19846047, 21971371, 20816900, 24598761, 21269971, 20692053
- KRIT1 (KRIT1 ankyrin repeat containing): PMID 22899952, 22972105, 20699324, 24403509, 23982114
- IGFBP1 (insulin like growth factor binding protein 1): PMID 22015434, 24167473, 21479508, 23562425, 23470622
- PLAU (plasminogen activator, urokinase): PMID 23647408, 22761943, 23678134, 22281106, 22254151, 23275337
- REXO1L1P (REXO1 like 1, pseudogene): PMID 24061129, 21745678, 20144659, 22154133, 23054587
- NONO (non-POU domain containing octamer binding): PMID 22713907, 22575097, 22592903, 23075874, 22374755
- NR3C1 (nuclear receptor subfamily 3 group C member 1): PMID 20122922, 20453467, 21281618, 24278866, 23969420, 22334122
- POMC (proopiomelanocortin): PMID 21486890, 21356230, 22960774, 24867331, 24915294, 24915294
- BDNF-AS (BDNF antisense RNA): PMID 20158296, 22442074, 23506995, 22218094, 19823866, 24974462
- MMP9 (matrix metallopeptidase 9): PMID 23936678, 23637765, 21427642, 24316161, 21966942, 21217769
- AGT (angiotensinogen): PMID 20664279, 22042004, 24016839, 20798958, 20798958
- TSPAN1 (tetraspanin 1): PMID 20197243, 23013328, 21815911, 21848990, 24516100, 20141432
- SCD (stearoyl-CoA desaturase): PMID 22495592, 23528094, 21640379, 22766765, 20210726, 24304352
- SYP (synaptophysin): PMID 21722207, 22221403, 24757568, 24837571, 24296153
- EGFR (epidermal growth factor receptor): PMID 21998569, 22733765, 23278847, 23278847, 24586159
- F9 (coagulation factor IX): PMID 20156421, 22563088, 21081089, 24759144, 19917607, 23723374
- GRM2 (glutamate metabotropic receptor 2): PMID 21170339, 20473292, 20417256, 19945495, 19945495, 23022081
- HTR2B (5-hydroxytryptamine receptor 2B): PMID 21815911, 21848990, 20450948, 22711334, 21640379, 24744730
- IDE (insulin degrading enzyme): PMID 23021826, 23018126, 23816813, 21898401, 22749848
- ACE (angiotensin I converting enzyme): PMID 22686422, 20019605, 21081219, 21521026, 20798958
- SLC7A1 (solute carrier family 7 member 1): PMID 23202651, 24905299, 24061129, 20036263, 22154133, 23384434
- MAOA (monoamine oxidase A): PMID 24882701, 24905299, 21585386, 22791347, 23173579, 22458864
- HTR4 (5-hydroxytryptamine receptor 4): PMID 21304948, 21410937, 24480874, 24275045, 24214603, 21273677
- MTR (5-methyltetrahydrofolate-homocysteine methyltransferase): PMID 22441536, 22583440, 24133494, 23984093, 23295266, 24460863
- HBB (hemoglobin subunit beta): PMID 24908947, 21565157, 21565157, 23249305, 23357249, 20689425
- GRIK5 (glutamate ionotropic receptor kainate type subunit 5): PMID 22711334, 21320410, 22963281, 21463649, 24707399
- PPIG (peptidylprolyl isomerase G): PMID 24688155, 22251024, 21751753, 22000335, 23545896, 22123153
- RHO (rhodopsin): PMID 23818678, 21645098, 24270042, 23210827, 21389222, 21456027
- HTT (huntingtin): PMID 22136885, 23321808, 21516443, 21048979, 24934401, 24934401
- LGALS13 (galectin 13): PMID 21801794, 21801788, 21801787, 21801796, 21801784, 21801786
- ARTN (artemin): PMID 20847275, 21545827, 21545827, 19598107, 22211740, 22833211
- MAOB (monoamine oxidase B): PMID 24205879, 22687057, 23679663, 24882701, 19965920, 22414078
- ISYNA1 (inositol-3-phosphate synthase 1): PMID 21674038, 20036714, 20858471, 21288472, 19702694, 21966942
- PRL (prolactin): PMID 20622183, 23998115, 20305606, 22434223, 19896213, 20420487
- TPM3 (tropomyosin 3): PMID 21998569, 20856123, 24284258, 24458505, 22946959
- SLC6A3 (solute carrier family 6 member 3): PMID 22015434, 21518033, 24291732, 20579975, 20735156, 22848851
